# RP11-151N17.1

Organism: Homo sapiens
Source: miEAA, NPInter mature

microRNAs (1):
hsa-miR-106a-3p
